A375
Homo sapiens, Harmonizome dataset COSMIC Cell Line Gene CNV Profiles

Set type: cell line
Association: gene-cell line associations by copy number variation of gene across cell lines
Measurement: copy number variation by microarray

High copy number (18):
- CFHR1 (complement factor H related 1)
- CFHR3 (complement factor H related 3)
- ZP4 (zona pellucida glycoprotein 4)
- LOC100130331 (POTE ankyrin domain family, member F pseudogene)
- ZBTB41 (zinc finger and BTB domain containing 41)
- CRB1 (crumbs cell polarity complex component 1)
- CFHR4 (complement factor H related 4)
- KMT2C (lysine methyltransferase 2C)
- CFHR2 (complement factor H related 2)
- ASPM (assembly factor for spindle microtubules)
- CFHR5 (complement factor H related 5)
- MIR4735 (microRNA 4735)
- RYR2 (ryanodine receptor 2)
- FABP5P3 (fatty acid binding protein 5 pseudogene 3)
- F13B (coagulation factor XIII B chain)
- CFH (complement factor H)
- KCNT2 (potassium sodium-activated channel subfamily T member 2)
- SOX5 (SRY-box transcription factor 5)

Low copy number (8):
FBXO8 MIR651 VCX PNPLA4 MIR4767 PUDP OR2T10 STS
